Compound: DILTIAZEM HYDROCHLORIDE
Species: Homo sapiens
Database: DGIdb

Targets (16):
- ABCB1 (ATP binding cassette subfamily B member 1): PharmGKB
- CACNA1C (calcium voltage-gated channel subunit alpha1 C): blocker; ChEMBL
- CACNA1D (calcium voltage-gated channel subunit alpha1 D): blocker; ChEMBL
- CACNA1F (calcium voltage-gated channel subunit alpha1 F): blocker; ChEMBL
- CACNA1S (calcium voltage-gated channel subunit alpha1 S): blocker; ChEMBL
- CACNA2D1 (calcium voltage-gated channel auxiliary subunit alpha2delta 1): TTD
- CACNG1 (calcium voltage-gated channel auxiliary subunit gamma 1): TEND, TdgClinicalTrial
- CYP1A2 (cytochrome P450 family 1 subfamily A member 2): DTC
- CYP2C19 (cytochrome P450 family 2 subfamily C member 19): DTC
- CYP2C9 (cytochrome P450 family 2 subfamily C member 9): DTC
- CYP2D6 (cytochrome P450 family 2 subfamily D member 6 (gene/pseudogene)): DTC
- CYP3A4 (cytochrome P450 family 3 subfamily A member 4): DTC, PharmGKB
- EHMT2 (euchromatic histone lysine methyltransferase 2): DTC
- KCNA5 (potassium voltage-gated channel subfamily A member 5): blocker; GuideToPharmacology
- PLCD3 (phospholipase C delta 3): PharmGKB
- SLCO1B1 (solute carrier organic anion transporter family member 1B1): PharmGKB
